Organism: Homo sapiens
Source: DisGeNET, curated associations
Class: Mental or Behavioral Dysfunction

Associated genes (25):
- CACNA1C (calcium voltage-gated channel subunit alpha1 C): score 0.30; CTD; 1 papers
- CAT (catalase): score 0.30; CTD; 1 papers
- CRHR1 (corticotropin releasing hormone receptor 1): score 0.30; CTD; 1 papers
- EDN1 (endothelin 1): score 0.30; CTD; 1 papers
- FKBP5 (FKBP prolyl isomerase 5): score 0.30; CTD; 0 papers
- IFI6 (interferon alpha inducible protein 6): score 0.30; CTD; 1 papers
- GAD1 (glutamate decarboxylase 1): score 0.30; CTD; 1 papers
- GAD2 (glutamate decarboxylase 2): score 0.30; CTD; 1 papers
- GALR1 (galanin receptor 1): score 0.30; CTD; 1 papers
- NR4A1 (nuclear receptor subfamily 4 group A member 1): score 0.30; CTD; 1 papers
- HTR2A (5-hydroxytryptamine receptor 2A): score 0.30; CTD; 0 papers
- IL2 (interleukin 2): score 0.30; CTD; 1 papers
- MPO (myeloperoxidase): score 0.30; CTD; 1 papers
- RELN (reelin): score 0.30; CTD; 1 papers
- SLC6A4 (solute carrier family 6 member 4): score 0.30; CTD; 1 papers
- SOD2 (superoxide dismutase 2): score 0.30; CTD; 1 papers
- TAC1 (tachykinin precursor 1): score 0.30; CTD; 1 papers
- XDH (xanthine dehydrogenase): score 0.30; CTD; 1 papers
- GALR3 (galanin receptor 3): score 0.30; CTD; 1 papers
- GALR2 (galanin receptor 2): score 0.30; CTD; 1 papers
- ISG15 (ISG15 ubiquitin like modifier): score 0.30; CTD; 1 papers
- IFI44L (interferon induced protein 44 like): score 0.30; CTD; 1 papers
- GAL (galanin and GMAP prepropeptide): score 0.30; CTD; 1 papers
- TPH2 (tryptophan hydroxylase 2): score 0.30; CTD; 0 papers
- FREM3 (FRAS1 related extracellular matrix 3): score 0.30; CTD; 1 papers

Disease: Psychosis, Involutional
UMLS: C1571984
